Organism: Saccharomyces cerevisiae S288C
Source: Gene Ontology annotations
Aspect: molecular function
Evidence codes: IDA direct assay

Complexes and other annotated entities (1):
- RPD3L histone deacetylase complex: enables, IDA PMID:42152683

GO term: histone H3K9 deacetylase activity, hydrolytic mechanism
Catalysis of the reaction: histone H3 N6-acetyl-L-lysine (position 9) + H2O = histone H3 L-lysine (position 9) + acetate. This reaction represents the removal of an acetyl group from lysine at position 9 of the histone H3 protein.
Identifier: GO:0032129
Synonyms: histone deacetylase activity (H3-K9 specific); histone H3-K9 deacetylase activity
Parent terms: is a histone H3K deacetylase activity; is a histone deacetylase activity, hydrolytic mechanism
